Set: Diltiazem
Species: Homo sapiens
Database: Harmonizome dataset DrugBank Drug Targets
Description: A 5-[2-(dimethylamino)ethyl]-2-(4-methoxyphenyl)-4-oxo-2,3,4,5-tetrahydro-1,5-benzothiazepin-3-yl acetate in which both stereocentres have S configuration. A calcium-channel blocker and vasodilator, it is used as the hydrochloride in the management of angina pectoris and hypertension. (Chemical Entities of Biological Interest Ontology, CHEBI_101278)
Link: http://www.drugbank.ca/drugs/DB00343
Set type: drug
Association: protein-drug associations by manual literature curation
Measurement: association by literature curation

Genes (9):
- CYP3A5 (cytochrome P450 family 3 subfamily A member 5)
- CYP3A4 (cytochrome P450 family 3 subfamily A member 4)
- CYP2C8 (cytochrome P450 family 2 subfamily C member 8)
- CACNG1 (calcium voltage-gated channel auxiliary subunit gamma 1)
- CYP2C19 (cytochrome P450 family 2 subfamily C member 19)
- ABCB1 (ATP binding cassette subfamily B member 1)
- CYP2D6 (cytochrome P450 family 2 subfamily D member 6 (gene/pseudogene))
- CYP3A7 (cytochrome P450 family 3 subfamily A member 7)
- CYP2C9 (cytochrome P450 family 2 subfamily C member 9)
